Disease: granulomatous disease, chronic, autosomal recessive, cytochrome b-positive, type 2
Species: Homo sapiens
Database: GenCC gene-disease validity submissions
Identifier: MONDO:0009310

Genes (1):
- NCF2 (neutrophil cytosolic factor 2): definitive (autosomal recessive, Ambry Genetics); strong (autosomal recessive, Labcorp Genetics (formerly Invitae)) PMID:2770793 PMID:7903171; strong (autosomal recessive, PanelApp Australia) PMID:7795241 PMID:10498624
